trigeminal nerve development
Homo sapiens, Harmonizome dataset GO Biological Process Annotations 2023

The process whose specific outcome is the progression of the trigeminal nerve over time, from its formation to the mature structure. The trigeminal nerve is composed of three large branches. They are the ophthalmic (V1, sensory), maxillary (V2, sensory) and mandibular (V3, motor and sensory) branches. The sensory ophthalmic branch travels through the superior orbital fissure and passes through the orbit to reach the skin of the forehead and top of the head. The maxillary nerve contains sensory branches that reach the pterygopalatine fossa via the inferior orbital fissure (face, cheek and upper teeth) and pterygopalatine canal (soft and hard palate, nasal cavity and pharynx). The motor part of the mandibular branch is distributed to the muscles of mastication, the mylohyoid muscle and the anterior belly of the digastric. The mandibular nerve also innervates the tensor veli palatini and tensor tympani muscles. The sensory part of the mandibular nerve is composed of branches that carry general sensory information from the mucous membranes of the mouth and cheek, anterior two-thirds of the tongue, lower teeth, skin of the lower jaw, side of the head and scalp and meninges of the anterior and middle cranial fossae. (Gene Ontology, GO_0021559)

Link: http://amigo.geneontology.org/amigo/term/GO_0021559
Set type: biological process
Association: gene-biological process associations from curated gene annotations
Measurement: association by literature curation

Genes (6):
POU4F1, TFAP2A, DCANP1, ISL1, NEUROG1, TIFAB
